Organism: Homo sapiens
Source: Harmonizome dataset Reactome Pathways 2014
Set type: pathway

Genes (31):
- MYH8 (myosin heavy chain 8)
- ACTN3 (actinin alpha 3)
- MYL1 (myosin light chain 1)
- VIM (vimentin)
- TNNC2 (troponin C2, fast skeletal type)
- MYH6 (myosin heavy chain 6)
- TPM4 (tropomyosin 4)
- TPM1 (tropomyosin 1)
- ACTN2 (actinin alpha 2)
- TNNT3 (troponin T3, fast skeletal type)
- TNNI2 (troponin I2, fast skeletal type)
- MYL2 (myosin light chain 2)
- TNNI1 (troponin I1, slow skeletal type)
- TNNT2 (troponin T2, cardiac type)
- MYBPC1 (myosin binding protein C1)
- TNNT1 (troponin T1, slow skeletal type)
- MYL4 (myosin light chain 4)
- MYH3 (myosin heavy chain 3)
- TNNI3 (troponin I3, cardiac type)
- TPM2 (tropomyosin 2)
- DES (desmin)
- TCAP (titin-cap)
- TNNC1 (troponin C1, slow skeletal and cardiac type)
- DMD (dystrophin)
- MYBPC2 (myosin binding protein C2)
- TPM3 (tropomyosin 3)
- MYL3 (myosin light chain 3)
- NEB (nebulin)
- MYBPC3 (myosin binding protein C3)
- TMOD1 (tropomodulin 1)
- TTN (titin)

Gene set: Striated Muscle Contraction
A process in which force is generated within striated muscle tissue, resulting in the shortening of the muscle. Force generation involves a chemo-mechanical energy conversion step that is carried out by the actin/myosin complex activity, which generates force through ATP hydrolysis. Striated muscle is a type of muscle in which the repeating units (sarcomeres) of the contractile myofibrils are arranged in registry throughout the cell, resulting in transverse or oblique striations observable at the level of the light microscope. (Gene Ontology, GO_0006941)
Link: http://www.reactome.org/PathwayBrowser/#/R-HSA-390522
